Organism: Mus musculus
Source: CellMarker 2.0
Tissue: Epithelium
Condition: normal

Marker genes (4):
- Adgre1 (adhesion G protein-coupled receptor E1): experiment (PMID 35012988)
- Cx3cr1 (C-X3-C motif chemokine receptor 1): experiment (PMID 35012988)
- Mafb (MAF bZIP transcription factor B): experiment (PMID 35012988)
- Ms4a7 (membrane-spanning 4-domains, subfamily A, member 7): experiment (PMID 35012988)

Cell type: Monocyte-derived macrophage, Epithelium
Papers: Early antitumor activity of oral Langerhans cells is compromised by a carcinogen. Proceedings of the National Academy of Sciences of the United States of America 2022 (PMID 35012988)
